ORC4 (Homo sapiens): relations recorded in curated interaction databases

ORC4 interacts with ADAMTS6 (BIND) [PMID 16109380]; AKAP12 (BioGRID) [PMID 35271311]; AKT1S1 (BIND) [PMID 16109380]; APC (BIND) [PMID 16109380]; APP (BioGRID) [PMID 21832049]; BAX (BIND) [PMID 16109380]; BBC3 (BIND) [PMID 16109380]; BLVRB (BIND) [PMID 16109380]; BNIP1 (BIND) [PMID 16109380]; BRD3 (BioGRID) [PMID 30554943]; BRD8 (BIND) [PMID 16109380]; C1QTNF2 (BIND) [PMID 16109380]; CA14 (BioGRID) [PMID 33961781]; CACFD1 (BioGRID) [PMID 33961781]; CAMK2A (BIND) [PMID 16109380]; CAPZA2 (IntAct/BioGRID) [PMID 26496610]; CAT (IntAct/BioGRID) [PMID 29568061]; CBX1 (IntAct/BioGRID) [PMID 26496610]; CCL2 (BioGRID) [PMID 21383955]; CCNB1 (BIND) [PMID 16109380]; CCND1 (BIND/IntAct/BioGRID/HPRD) [PMID 15232106]; CCNO (BIND) [PMID 16109380]; CD200 (BioGRID) [PMID 33961781]; CD209 (BIND) [PMID 16109380]; CD274 (BioGRID) [PMID 33961781].
ORC4 interacts with CD40 (BioGRID) [PMID 33961781]; CD93 (IntAct/BioGRID) [PMID 28514442]; CDC42EP5 (BIND) [PMID 16109380]; CDC5L (BioGRID) [PMID 20467437]; CDK7 (BIND) [PMID 16109380]; CDKN2A (BIND/IntAct/BioGRID/HPRD) [PMID 15232106]; CNOT3 (BIND) [PMID 16109380]; CSF2 (BIND) [PMID 16109380]; CTBP1 (BioGRID) [PMID 21988832]; CYTH2 (BIND) [PMID 16109380]; DBF4 (BioGRID) [PMID 12614612]; DLK1 (IntAct/BioGRID) [PMID 28514442]; DPP9 (BIND) [PMID 16109380]; DUSP1 (BIND) [PMID 16109380]; EFTUD2 (BioGRID) [PMID 28515276]; EGR1 (BIND) [PMID 16109380]; ERCC1 (BIND) [PMID 16109380]; ERCC2 (BIND) [PMID 16109380]; ERCC8 (BIND) [PMID 16109380]; ESR1 (IntAct/BioGRID) [PMID 31527615]; FBXL5 (IntAct/BioGRID) [PMID 21988832]; FBXL8 (BioGRID) [PMID 21988832]; FBXO25 (BioGRID) [PMID 21988832]; FBXO6 (BioGRID) [PMID 21988832]; FGF1 (BIND) [PMID 16109380].
ORC4 interacts with FGFR4 (BIND) [PMID 16109380]; FOSB (BIND) [PMID 16109380]; FOXD1 (BIND) [PMID 16109380]; FOXL1 (IntAct/BioGRID) [PMID 25609649]; FST (BIND) [PMID 16109380]; FUT3 (BIND) [PMID 16109380]; GALNT10 (BIND) [PMID 16109380]; GDF15 (BIND) [PMID 16109380]; GIP (BioGRID) [PMID 33961781]; GIPC1 (BIND) [PMID 16109380]; GLRX (BIND) [PMID 16109380]; GPI (BIND) [PMID 16109380]; H2BC21 (BioGRID) [PMID 35271311]; H3-3A (BioGRID) [PMID 36089195]; H3-3B (BioGRID) [PMID 36089195]; H3-4 (BioGRID) [PMID 20850016]; H3C1 (BioGRID) [PMID 36089195]; H3C10 (BioGRID) [PMID 36089195]; H3C11 (BioGRID) [PMID 36089195]; H3C12 (BioGRID) [PMID 36089195]; H3C2 (BioGRID) [PMID 36089195]; H3C3 (BioGRID) [PMID 36089195]; H3C4 (BioGRID) [PMID 36089195]; H3C6 (BioGRID) [PMID 36089195]; H3C7 (BioGRID) [PMID 36089195].
ORC4 interacts with H3C8 (BioGRID) [PMID 36089195]; H4C1 (BioGRID) [PMID 20850016]; H4C11 (BioGRID) [PMID 20850016]; H4C12 (BioGRID) [PMID 20850016]; H4C13 (BioGRID) [PMID 20850016]; H4C14 (BioGRID) [PMID 20850016]; H4C15 (BioGRID) [PMID 20850016]; H4C16 (BioGRID) [PMID 20850016]; H4C2 (BioGRID) [PMID 20850016]; H4C3 (BioGRID) [PMID 20850016]; H4C4 (BioGRID) [PMID 20850016]; H4C5 (BioGRID) [PMID 20850016]; H4C6 (BioGRID) [PMID 20850016]; H4C8 (BioGRID) [PMID 20850016]; H4C9 (BioGRID) [PMID 20850016]; HAVCR1 (BIND) [PMID 16109380]; HDAC3 (BIND) [PMID 16109380]; HSCB (IntAct/BioGRID) [PMID 28380382]; ICAM1 (BIND) [PMID 16109380]; ICOSLG (BioGRID) [PMID 33961781]; IER2 (BIND) [PMID 16109380]; IL11 (BIND) [PMID 16109380]; IL1R2 (IntAct/BioGRID) [PMID 28514442]; IL3 (BIND) [PMID 16109380]; IL4 (BIND) [PMID 16109380].
ORC4 interacts with IL5 (BIND) [PMID 16109380]; IL9 (BIND) [PMID 16109380]; INSR (BIND) [PMID 16109380]; IRF1 (BIND) [PMID 16109380]; ITGA5 (BioGRID) [PMID 33961781]; JUNB (BIND) [PMID 16109380]; JUND (BIND) [PMID 16109380]; KCNJ14 (BIND) [PMID 16109380]; KIF14 (BioGRID) [PMID 31586073]; KLC3 (IntAct/BioGRID) [PMID 26496610]; KLK3 (BIND) [PMID 16109380]; KLRG2 (BioGRID) [PMID 33961781]; KPNA1 (BioGRID) [PMID 21988832]; LACC1 (IntAct/BioGRID) [PMID 26186194, 28514442, 33961781]; LAMP1 (IntAct/BioGRID) [PMID 28514442]; LENG1 (BIND) [PMID 16109380]; LENG8 (BIND) [PMID 16109380]; LENG9 (BIND) [PMID 16109380]; LIG1 (BIND) [PMID 16109380]; LMNB2 (BIND) [PMID 16109380]; LRRC25 (BioGRID) [PMID 33961781]; LRRN4CL (BioGRID) [PMID 33961781]; LRWD1 (IntAct/BioGRID) [PMID 26496610, 31160578, 35831314]; MAP3K1 (BIND) [PMID 16109380]; MCM10 (BIND/IntAct/BioGRID/HPRD) [PMID 15232106].
ORC4 interacts with MCM2 (BioGRID/HPRD) [PMID 12614612]; MCM3 (BIND/IntAct/BioGRID/HPRD) [PMID 12614612, 15232106]; MCM4 (BioGRID) [PMID 12614612]; MCM6 (BioGRID) [PMID 12614612]; MCM7 (BIND/IntAct/BioGRID/HPRD) [PMID 15232106]; MICA (BioGRID) [PMID 33961781]; MLH1 (IntAct/BioGRID) [PMID 21988832]; MSX2 (BIND) [PMID 16109380]; MTMR3 (BioGRID) [PMID 27432908]; MTUS1 (BioGRID) [PMID 21988832]; MYADM (BIND) [PMID 16109380]; NCR1 (BioGRID) [PMID 33961781]; NDUFA3 (BIND) [PMID 16109380]; NPM1 (BIND) [PMID 16109380]; NPTN (BioGRID) [PMID 33961781]; NR2C2 (BioGRID) [PMID 30463901]; NR2F6 (BIND) [PMID 16109380]; NSDHL (BioGRID) [PMID 33961781]; OAZ1 (BIND) [PMID 16109380]; ORC1 (IntAct/DIP/BioGRID/HPRD) [PMID 10523313, 11323433, 12614612, 16549788, 17716973, 26496610 and 1 more]; ORC2 (BIND/IntAct/DIP/BioGRID/HPRD) [PMID 9353276, 10523313, 11323433, 11395502, 12004060, 12614612 and 8 more]; ORC3 (BIND/IntAct/DIP/BioGRID/HPRD) [PMID 10402192, 11323433, 11395502, 15232106, 15910003, 16549788 and 2 more]; ORC5 (BIND/IntAct/DIP/BioGRID/HPRD) [PMID 9765232, 10523313, 11395502, 12614612, 15232106, 16549788 and 3 more]; ORC6 (BIND/IntAct/DIP/BioGRID/HPRD) [PMID 10523313, 12614612, 15232106, 15910003, 16549788, 18234858]; P2RX4 (IntAct/BioGRID) [PMID 28514442].
ORC4 interacts with P4HA2 (BIND) [PMID 16109380]; PABPC1 (BioGRID) [PMID 26344197]; PARM1 (BioGRID) [PMID 33961781]; PCDHGA7 (BIND) [PMID 16109380]; PDLIM4 (BIND) [PMID 16109380]; PDPN (BioGRID) [PMID 33961781]; PHB1 (BioGRID) [PMID 27025967]; PIN1 (BIND) [PMID 16109380]; PLEKHA4 (BioGRID) [PMID 31091453]; PNKP (BIND) [PMID 16109380]; POU4F3 (BIND) [PMID 16109380]; PRKN (BioGRID) [PMID 35256949]; PSMC4 (BIND) [PMID 16109380]; PVR (BioGRID) [PMID 33961781]; QPCTL (BIND) [PMID 16109380]; RAD50 (BIND) [PMID 16109380]; RDH5 (IntAct/BioGRID) [PMID 27107012]; RECQL4 (BioGRID) [PMID 29229926]; RHOBTB3 (BIND) [PMID 16109380]; RPA2 (BioGRID) [PMID 12614612]; RPS9 (BIND) [PMID 16109380]; RRM2B (IntAct/BioGRID) [PMID 25416956]; SARS2 (BIND) [PMID 16109380]; SCN3B (BioGRID) [PMID 33961781]; SDC2 (BioGRID) [PMID 33961781].
ORC4 interacts with SEMA3A (HPRD) [PMID 10523313]; SIGLEC12 (BIND) [PMID 16109380]; SLC22A4 (BIND) [PMID 16109380]; SLC22A5 (BIND) [PMID 16109380]; SNIP1 (BioGRID) [PMID 30404004]; SNRPA (BIND) [PMID 16109380]; SNRPD2 (BIND) [PMID 16109380]; SNW1 (BioGRID) [PMID 20467437]; SPRING1 (BioGRID) [PMID 33961781]; SPTBN4 (BIND) [PMID 16109380]; SYNGR1 (BioGRID) [PMID 33961781]; TAF7 (BIND) [PMID 16109380]; TBC1D17 (BIND) [PMID 16109380]; TBXA2R (BIND) [PMID 16109380]; TCF4 (IntAct/BioGRID) [PMID 25416956]; TCF7 (BIND) [PMID 16109380]; TEAD2 (IntAct/BioGRID) [PMID 25609649]; TFPT (BIND) [PMID 16109380]; TGFA (BioGRID) [PMID 33961781]; TGFB1 (BIND) [PMID 16109380]; TIPARP (BioGRID) [PMID 35439318]; TMEM154 (BioGRID) [PMID 33961781]; TNFRSF6B (BioGRID) [PMID 33961781]; TRDN (HPRD) [PMID 10523313]; TRIM67 (BioGRID) [PMID 36215168].
ORC4 interacts with TSEN34 (BIND) [PMID 16109380]; TSNAX (IntAct/BioGRID) [PMID 26496610]; TTYH1 (BIND) [PMID 16109380]; TUBA1A (IntAct) [PMID 27291054]; TUBB3 (IntAct) [PMID 27291054]; TXNDC15 (IntAct/BioGRID) [PMID 28514442]; VAMP5 (BioGRID) [PMID 33961781]; VSTM1 (BioGRID) [PMID 33961781]; XAB2 (BIND) [PMID 16109380]; XRCC5 (BioGRID) [PMID 15910003, 35831314]; XRCC6 (BioGRID) [PMID 15910003, 35831314]; ZNF302 (BIND) [PMID 16109380]; ZNF366 (BIND) [PMID 16109380]; ZNF610 (BIND) [PMID 16109380]; ZNF613 (BIND) [PMID 16109380]; ZNF880 (BIND) [PMID 16109380].
ORC4 is in a complex with ORC1 (IntAct/CORUM) [PMID 10945994, 11323433, 12045100, 14681455, 15618391, 16549788 and 1 more]; ORC2 (IntAct/CORUM) [PMID 10945994, 11323433, 12045100, 14681455, 15618391, 15910003 and 2 more]; ORC3 (IntAct/CORUM) [PMID 10945994, 11323433, 12045100, 14681455, 15618391, 15910003 and 2 more]; ORC5 (IntAct/CORUM) [PMID 10945994, 11323433, 12045100, 14681455, 15618391, 16549788 and 1 more]; ORC6 (IntAct/CORUM) [PMID 10945994, 11323433, 12045100, 14681455, 15910003, 16549788 and 1 more]; XRCC5 (CORUM) [PMID 15910003]; XRCC6 (CORUM) [PMID 15910003].